microRNA set: OAZ2
Species: Homo sapiens
Database: miEAA, NPInter mature

microRNAs (41):
hsa-miR-105-3p, hsa-miR-1202, hsa-miR-1247-5p, hsa-miR-141-3p, hsa-miR-1914-3p, hsa-miR-1972, hsa-miR-200a-3p, hsa-miR-216a-3p, hsa-miR-223-3p, hsa-miR-27b-3p, hsa-miR-302a-3p, hsa-miR-302c-3p, hsa-miR-30a-3p, hsa-miR-30b-3p, hsa-miR-30c-1-3p, hsa-miR-30d-3p, hsa-miR-30e-3p, hsa-miR-3143, hsa-miR-3161, hsa-miR-3173-3p, hsa-miR-3194-5p, hsa-miR-323a-3p, hsa-miR-330-3p, hsa-miR-339-5p, hsa-miR-345-5p,
hsa-miR-363-3p, hsa-miR-3681-3p, hsa-miR-376a-5p, hsa-miR-4267, hsa-miR-4328, hsa-miR-492, hsa-miR-514a-3p, hsa-miR-514b-3p, hsa-miR-543, hsa-miR-549a-3p, hsa-miR-575, hsa-miR-603, hsa-miR-615-3p, hsa-miR-670-3p, hsa-miR-802, hsa-miR-891b
